Organism: Mus musculus
Source: Mouse Genome Informatics, Mammalian Phenotype annotations of single-gene genotypes

Genes whose perturbation gives this phenotype (1):
- Ace2 (angiotensin converting enzyme 2): Ace2<tm1Cof>/Y PMID:16878172; Ace2<tm1Hira>/Y PMID:16505206; Ace2<tm1Pngr>/Ace2<tm1Pngr> PMID:16001071; 1 more

Further genes annotated to more specific terms (6):
- Cyp11b2 (cytochrome P450, family 11, subfamily b, polypeptide 2)
- Hras (Hras proto-oncogene, GTPase)
- Nr3c2 (nuclear receptor subfamily 3, group C, member 2)
- Samd1 (sterile alpha motif domain containing 1)
- Vav3 (vav guanine nucleotide exchange factor 3)
- Vdr (vitamin D (1,25-dihydroxyvitamin D3) receptor)

Phenotype: increased angiotensin II level
increased concentration of angiotensin II, a vasoactive octapeptide produced by the action of angiotensin-converting enzyme on angiotensin I; it acts directly on vascular smooth muscle as a potent vasoconstrictor, affects cardiac contractility and heart rate through its action on the sympathetic nervous system, and alters renal sodium and water absorption through its ability to stimulate the zona glomerulosa cells of the adrenal cortex to synthesize and secrete aldosterone
Identifier: MP:0031229
Synonyms: elevated angiotensin II level
Parent terms: is a increased hormone level; is a abnormal angiotensin II level
Child terms with annotated genes: increased circulating angiotensin II level (7)
